Organism: Aspergillus nidulans FGSC A4
Source: Gene Ontology annotations
Aspect: biological process
Evidence codes: IEA electronic annotation

Genes annotated directly (3):
- ade13 (adenylosuccinase ADE13): involved in, IEA
- ANIA_06993 (xanthine phosphoribosyltransferase): involved in, IEA
- aah1 (adenine deaminase nadA): involved in, IEA

Further genes annotated to more specific terms (13):
- adB (adenylosuccinate synthase)
- ade1 (bifunctional aminoimidazole ribotide synthase/glycinamide ribotide synthase)
- ANIA_00495 (formyltetrahydrofolate deformylase)
- ANIA_02272 (adenosine kinase)
- ANIA_03626 (phosphoribosylaminoimidazole carboxylase ADE2)
- ANIA_04464 (purine biosynthesis protein purH)
- ANIA_04739 (phosphoribosylaminoimidazolesuccinocarboxamide synthase)
- ANIA_08121 (phosphoribosylformylglycinamidine synthase)
- ANIA_08872 (uncharacterized protein)
- ANIA_09083 (adenine phosphoribosyltransferase APT1)
- ANIA_10753 (phosphoribosylglycinamide formyltransferase)
- ANIA_10837 (amidophosphoribosyltransferase)
- gua1 (GMP synthase (glutamine-hydrolyzing))

GO term: purine ribonucleoside monophosphate biosynthetic process
The chemical reactions and pathways resulting in the formation of purine ribonucleoside monophosphate, a compound consisting of a purine base linked to a ribose sugar esterified with phosphate on the sugar.
Identifier: GO:0009168
Synonyms: purine ribonucleoside monophosphate anabolism; purine ribonucleoside monophosphate biosynthesis; purine ribonucleoside monophosphate formation; purine ribonucleoside monophosphate synthesis
Parent terms: is a purine nucleoside monophosphate biosynthetic process; is a ribonucleoside monophosphate biosynthetic process; is a purine ribonucleoside monophosphate metabolic process
Child terms with annotated genes: AMP biosynthetic process (4); GMP biosynthetic process (2); IMP biosynthetic process (11); XMP biosynthetic process (1)
